Phenotype: increased cellular glutathione level during vegetative growth
Species: Schizosaccharomyces pombe
Database: PomBase single-locus phenotype annotations
Description: A cell phenotype observed in the vegetative growth phase of the life cycle in which the amount of glutathione (GSH) measured in a cell is higher than normal.
Identifier: FYPO:0001521
Synonyms: increased cellular GSH level during vegetative growth; increased cellular L-gamma-glutamyl-L-cysteinylglycine level during vegetative growth; increased cellular reduced glutathione level during vegetative growth
Parent terms: is a increased level of substance in cell during vegetative growth
Child terms with annotated genes: increased cellular glutathione level during cellular response to cadmium ion (1)

Genes whose perturbation gives this phenotype (7):
- mxr2 (peptide-methionine (R)-S-oxide reductase Mxr2): mxr2+ (wild_type, Overexpression, Substance quantification) PMID:23456650; mxr2+ (wild_type, Overexpression, Substance quantification) PMID:24879348
- bcp1 (thioredoxin peroxidase): bcp1+ (wild_type, Overexpression, Substance quantification) PMID:19229492
- ggt2 (gamma-glutamyltranspeptidase Ggt2): ggt2+ (wild_type, Overexpression, Enzyme assay data) PMID:15920625
- pcs2 (phytochelatin synthetase): pcs2delta (deletion, Substance quantification) PMID:27005325
- ggt1 (gamma-glutamyltranspeptidase Ggt1): ggt1+ (wild_type, Overexpression, Substance quantification) PMID:15052323
- gsa1 (glutathione synthetase large and small subunit Gsa1): gsa1+ (wild_type, Overexpression, Substance quantification) PMID:12787490
- sdu1 (PPPDE peptidase family protein): mug67+ (wild_type, Overexpression, Substance quantification) PMID:24313451
